dentinogenesis imperfecta
Rattus norvegicus, Alliance of Genome Resources disease annotations

A tooth disease characterized by discolored, opalescent teeth that has material basis in mutation in the DSPP gene on chromosome 4q22.

Identifier: DOID:4154
Synonyms: capdepont teeth; Dentinogenesis Imperfecta 1; Dentinogenesis Imperfecta, Shields Type 2; Dentinogenesis Imperfecta, Shields Type Ii; DENTINOGENESIS IMPERFECTA TYPE 2; Dentinogenesis Imperfecta without Osteogenesis Imperfecta
Parent terms: is a autosomal dominant disease; is a tooth disease; is a Tooth Abnormalities
Child terms with annotated genes: osteogenesis imperfecta type 1 (1)
Evidence codes: IEA electronic annotation

Associated genes (2):
- Col1a1 (collagen type I alpha 1 chain): implicated via orthology, IEA based on COL1A1 (Hsa)
- Dspp (dentin sialophosphoprotein): implicated via orthology, IEA based on DSPP (Hsa), Dspp (Mmu)
